# MP_ABNORMAL_INTESTINE_MORPHOLOGY

Organism: Mus musculus
Source: MSigDB 2026.2.Mm, Mammalian Phenotype Ontology

any structural anomaly of the digestive tube passing from the stomach to the anus, consisting of the small and large intestine divisions

Members (497):
4933434E20Rik, 6820408C15Rik, Abcb1a, Abcc4, Abl1, Ace2, Actg2, Actn4, Ada, Adam17, Adamdec1, Adamts18, Adcy9, Aebp1, Aebp2, Afdn, Aff3, Agpat2, Agr2, Ahr, Aida, Ak4, Akr1b8, Alkbh1, Alpl,
Angpt2, Angptl4, Anp32b, Anxa1, Ap1m2, Ap2s1, Apc, Araf, Arhgap17, Aspscr1, Atg16l1, Atp5if1, Atp7a, Atp8a2, Axin1, B3gnt6, B4galt1, B9d2, Bcam, Bcl2, Bcr, Bdnf, Bmp1, Brca1, Bscl2,
Btbd8, Btnl2, C1qtnf1, C3, C4b, Cadps2, Calcrl, Camkv, Camsap3, Car2, Car9, Cartpt, Casp2, Cbfa2t2, Cbx2, Ccl28, Ccne1, Ccng1, Cd36, Cdkn1c, Cdx2, Ceacam1, Celsr3, Cep135, Cftr,
Cgn, Cgnl1, Chd8, Chsy1, Chtop, Chuk, Cir1, Clcn3, Cldn15, Clec1b, Clmp, Clspn, Cmip, Cnr2, Col3a1, Col4a2, Cplane1, Cpne7, Crb3, Crbn, Ctnnb1, Ctrc, Ctsd, Cx3cr1, Cybb,
Cyld, Cyrib, Dact1, Dchs1, Dennd5b, Dlg1, Dnah11, Dnal1, E2f3, E2f4, Edn3, Ednrb, Efemp1, Egfr, Ehbp1l1, Ehf, Elf3, Enpp3, Enpp7, Ep300, Epcam, Ephb2, Eppin, Ercc5, Errfi1,
Esr2, Evc2, Ezr, Fads2, Fads6, Fam227b, Fam3d, Fat4, Fbxl3, Fbxl5, Fdx2, Fem1a, Fen1, Fermt1, Ffar2, Fgf10, Fgf9, Fgfr2, Fhit, Flt4, Fndc4, Fnip1, Folr1, Foxh1, Foxl1,
Foxp3, Fpr2, Fpr3, Frem1, Fut7, Fut8, Fzd5, Gast, Gata6os, Gatm, Gcnt3, Gcnt4, Gdf11, Gdnf, Gfra1, Gfus, Gimap5, Gli3, Gm14496, Gnai2, Gopc, Got2, Gpa33, Gpc3, Gper1,
Gpr35, Gpx1, Greb1l, Grhl3, Gt(ROSA)26Sor, Guca2a, Gucy1b1, H13, Hdac2, Hecw2, Heph, Hes1, Hlx, Hoxa13, Hoxd13, Hprt1, Hpse2, Hr, Hsd11b2, Htr2a, Ica1, Ica1l, Icos, Id2, Igf2bp1,
Ighm, Igsf3, Ihh, Il10, Il10rb, Il13, Il17re, Il19, Il2, Il22, Il25, Il2ra, Il2rg, Il4, Il4ra, Il5, Il6st, Il9, Inava, Inpp5d, Invs, Irag1, Ireb2, Jak3, Jmjd6,
Kbtbd12, Kcnj8, Kcnn4, Kif16b, Kif26a, Kit, Kl, Klf4, Klf5, Klrb1, Kras, Krt8, Lama5, Ldaf1, Lefty2, Lep, Lepr, Lgr4, Lipa, Lmna, Lmod1, Loxl1, Lpo, Ltb, Ltbp4,
Lypd8, Mad2l2, Man2a1, Man2c1, Manba, Map1lc3b, Map3k14, Map3k8, Mark2, Mcm2, Mertk, Mex3a, Mgat2, Mgst2, Mir10b, Mir139, Misp, Mllt10, Mlxipl, Mmp7, Mmp9, Mnx1, Morc2a, Msh2, Muc13,
Muc2, Muc5ac, Mvk, Myc, Mycn, Myd88, Myl9, Myo1a, Myo5b, Myoz1, Ncf1, Ndst4, Neurod1, Nfil3, Nfix, Nfkb1, Nherf1, Nkx2-3, Nlrp6, Nos1, Npat, Nr1h4, Nr5a2, Nrip1, Nsun2,
Nuak2, Nucks1, Nup35, Nxn, Or1e1c, Or1e32, Pan3, Pax7, Pcsk1, Pcsk5, Pdgfa, Pdgfc, Pdpn, Pdx1, Pex5, Pglyrp1, Pglyrp2, Pglyrp3, Pglyrp4, Pigr, Pik3cd, Pip, Pitpna, Pitx2, Pkdcc,
Plagl2, Plau, Plet1, Plg, Pls1, Plvap, Polg, Pot1a, Pot1b, Pou2af2, Ppard, Ppargc1a, Ppia, Pramel12, Prkdc, Prkg1, Prox1, Prox2, Psmb11, Psph, Pten, Ptgs1, Ptgs2, Ptk6, Pycard,
Pygo2, Qprt, Rab8a, Rad23b, Rag2, Raph1, Rasa1, Rbm22, Rbpms, Rc3h1, Rdh10, Recql4, Rela, Ret, Retnlb, Ripk1, Rit1, Rnase4, Rnf186, Rnf20, Rorc, Rpgrip1l, Rplp1, Runx1t1, Runx3,
Sall4, Sav1, Sclt1, Scmh1, Sec23b, Sema6c, Sestd1, Setd5, Sfn, Sgo1, Sgpl1, Sgta, Shfl, Shh, Shroom3, Six1, Slc12a2, Slc12a5, Slc17a8, Slc19a1, Slc22a4, Slc24a3, Slc26a3, Slc29a3, Slc40a1,
Slc44a4, Slc49a4, Slc4a4, Slc51a, Slc5a1, Slc5a7, Slc6a4, Slc9a3, Slc9a8, Slit3, Smad3, Smad4, Smtn, Snx27, Soat2, Sox10, Sox18, Spdef, Spib, Spink1, Spry2, Srpk3, Srrm1, St6galnac1, Stat1,
Stk11, Stpg4, Stx2, Tbl1xr1, Tcf7l2, Tdp2, Ten1, Tent5c, Terc, Tert, Tet1, Tff1, Tff2, Tff3, Tfr2, Tgfb1, Tgfb2, Tgfb3, Thg1l, Thra, Tie1, Tle4, Tlr2, Tlr4, Tlr5,
Tlx2, Tm6sf2, Tmcc2, Tmem132a, Tmem248, Tmem258, Tmigd1, Tmpo, Tnfaip8, Tnip1, Tns2, Tns3, Tox, Traf6, Trim31, Trim71, Trp53, Trp53inp1, Trp63, Trp73, Ttll3, Tvp23b, Txnip, Ubac2, Uggt2,
Uqcrh, Ush1c, Usp22, Vamp4, Vdr, Vipr1, Was, Wasf1, Wdpcp, Wipf1, Wnt10b, Wnt3a, Wnt5a, Wrnip1, Xpnpep1, Ybx3, Yipf6, Zfp398, Zfp61, Zg16, Zic2, Zranb1

Exact source: MP:0000477
